Organism: Sus scrofa
Source: Gene Ontology annotations
Aspect: molecular function
Evidence codes: IEA electronic annotation

Genes annotated directly (1):
- GIPR (gastric inhibitory polypeptide receptor): enables, IEA

GO term: glucagon family peptide binding
Binding to a member of the glucagon family peptide hormone (e.g. glucagon, glucagon-like peptides, oxyntomodulin, glicentin, ADCYAP1, GHRH, secretin, VIP, GIP).
Identifier: GO:0120022
Parent terms: is a peptide hormone binding
